Disease: Diamond-Blackfan anemia 16
Species: Danio rerio
Database: Alliance of Genome Resources disease annotations
Description: A Diamond-Blackfan anemia that has material basis in heterozygous mutation in the RPL27 gene on chromosome 17q21.31.
Identifier: DOID:0111893
Synonyms: DBA16; RPL27-RELATED CONDITION; RPL27-related Diamond-Blackfan anemia
Parent terms: is a autosomal dominant disease; is a Diamond-Blackfan anemia
Evidence codes: IEA electronic annotation

Associated genes (1):
- rpl27 (ribosomal protein L27): implicated via orthology, IEA based on RPL27 (Hsa)
